Relations of Homo sapiens ZNF585B in curated interaction databases, through Pathway Commons

ZNF585B interacts with CBX5 (IntAct/BioGRID) [PMID 20562864]; DDX39A (BioGRID) [PMID 32393512]; PCK1 (BioGRID) [PMID 33961781]; RIC8A (IntAct/BioGRID/HPRD) [PMID 16169070]; TRIM28 (IntAct/BioGRID) [PMID 28514442, 33961781]; VPS4B (BioGRID) [PMID 22939629].